CTPS1
Homo sapiens, miEAA, NPInter mature

microRNAs (16):
hsa-miR-141-3p, hsa-miR-182-3p, hsa-miR-186-3p, hsa-miR-200a-5p, hsa-miR-200b-5p, hsa-miR-30b-3p, hsa-miR-30d-3p, hsa-miR-30e-3p, hsa-miR-320a-3p, hsa-miR-320b, hsa-miR-320c, hsa-miR-320d, hsa-miR-379-3p, hsa-miR-4429, hsa-miR-532-3p, hsa-miR-615-3p
